Organism: Mus musculus
Source: miEAA, MNDR precursor

microRNAs (24):
- mmu-mir-339
- mmu-mir-668
- mmu-mir-384
- mmu-mir-540
- mmu-mir-182
- mmu-mir-200b
- mmu-mir-186
- mmu-mir-429
- mmu-mir-582
- mmu-mir-455
- mmu-mir-322
- mmu-mir-877
- mmu-mir-337
- mmu-mir-325
- mmu-mir-380
- mmu-mir-338
- mmu-mir-32
- mmu-mir-191
- mmu-mir-376a
- mmu-mir-879
- mmu-mir-34b
- mmu-mir-330
- mmu-mir-872
- mmu-mir-328

microRNA set: Hypoxia-ischemia brain
